Disease: toxic encephalopathy
Species: Xenopus laevis
Database: Alliance of Genome Resources disease annotations
Description: A nervous system disease that results from exposure to neurotoxicants and is characterized by an altered mental status, memory loss, and visual problems.
Identifier: DOID:3602
Synonyms: nervous system poisoning; neurotoxic disorder; neurotoxic disorders; Neurotoxicity Syndrome; neurotoxicity syndromes; Neurotoxin Disease
Parent terms: is a syndrome; is a nervous system disease; is a Poisoning
Child terms with annotated genes: Alcohol-Induced Disorders, Nervous System (15)
Evidence codes: IEA electronic annotation

Associated genes (14):
- igf1r.S (insulin like growth factor 1 receptor S homeolog): implicated via orthology, IEA based on IGF1R (Hsa)
- igf1r.L (insulin like growth factor 1 receptor L homeolog): implicated via orthology, IEA based on IGF1R (Hsa)
- cdkn1a.S (cyclin-dependent kinase inhibitor 1A S homeolog): marker via orthology, IEA based on CDKN1A (Hsa)
- sod2.L (superoxide dismutase 2 L homeolog): implicated via orthology, IEA based on SOD2 (Hsa)
- sod2.S (superoxide dismutase 2 S homeolog): implicated via orthology, IEA based on SOD2 (Hsa)
- gstm1.S (glutathione S-transferase mu 1 S homeolog): implicated via orthology, IEA based on GSTM1 (Hsa)
- abcg2.L (ATP binding cassette subfamily G member 2 (Junior blood group) L homeolog): implicated via orthology, IEA based on ABCG2 (Hsa)
- cdkn1a.L (cyclin-dependent kinase inhibitor 1A L homeolog): marker via orthology, IEA based on CDKN1A (Hsa)
- rnf20.L (ring finger protein 20 L homeolog): marker via orthology, IEA based on RNF20 (Hsa)
- ephx1.S (epoxide hydrolase 1, microsomal (xenobiotic) S homeolog): implicated via orthology, IEA based on EPHX1 (Hsa)
- gstp1.L (glutathione S-transferase pi 1 L homeolog): implicated via orthology, IEA based on GSTP1 (Hsa)
- ephx1.L (epoxide hydrolase 1, microsomal (xenobiotic) L homeolog): implicated via orthology, IEA based on EPHX1 (Hsa)
- abcg2.S (ATP binding cassette subfamily G member 2 (Junior blood group) S homeolog): implicated via orthology, IEA based on ABCG2 (Hsa)
- cyp2d6.S (ytochrome P450 family 2 subfamily D member 6 S homeolog): implicated via orthology, IEA based on CYP2D6 (Hsa)

Further genes annotated to more specific terms (15):
per2.L, ank3.S, arhgef10.L, arhgef10.S, htr2a.L, drd2.L, pomc.S, ankk1.L, avp.L, avp.S, ank3.L, pomc.L, drd2.S, rps6ka1.L, htr2a.S
